# syndromic microphthalmia 6

Organism: Xenopus tropicalis
Source: Alliance of Genome Resources disease annotations
Evidence codes: IEA electronic annotation

A syndromic microphthalmia characterized by clinical anophthalmia or microphthalmia, retinal dystrophy, and/or myopia, associated in some cases with cerebral anomalies that has material basis in heterozygous mutation in the BMP4 gene on chromosome 14q22.2.

Associated genes (1):
- bmp4 (bone morphogenetic protein 4): implicated via orthology, IEA based on BMP4 (Hsa)

Identifier: DOID:0111805
Synonyms: Anophthalmia, Clinical, With Micrognathia, Malformed Ears, Digital Anomalies, And Abnormal External Genitalia; Bakrania-Ragge syndrome; BMP4-RELATED SYNDROMIC MICROPHTHALMIA; MCOPS6; Microphthalmia And Pituitary Anomalies; microphthalmia with brain and digit anomalies
Parent terms: is a autosomal dominant disease; is a syndromic microphthalmia; is a Urogenital Abnormalities; is a Congenital Limb Deformities; is a Nervous System Malformations
